Organism: Homo sapiens
Source: miEAA, NPInter mature

microRNAs (6):
- hsa-miR-106a-3p
- hsa-miR-208a-3p
- hsa-miR-208b-3p
- hsa-miR-409-5p
- hsa-miR-499a-3p
- hsa-miR-613

microRNA set: AC007246.3
